GO term: dermatan sulfate proteoglycan biosynthetic process
Species: Macaca mulatta
Database: Gene Ontology annotations
Description: The chemical reactions and pathways resulting in the formation of dermatan sulfate proteoglycans, which consist of a core protein linked to a dermatan sulfate glycosaminoglycan. The dermatan sulfate chain is composed of the repeating disaccharide unit beta-(1,4)-D-hexuronic acid-beta-(1,3)-N-acetyl-D-galactosamine. Tthe former can be a mixture of sulfated and nonsulfated D-glucuronic and L-iduronic acids, and the latter can be O-sulfated. Dermatan sulfate chains are covalently linked to serine/threonine residues (O-linked) of the core protein via a tetrasaccharide linker sequence (xylose-galactose-galactose-glucuronate).
Identifier: GO:0050651
Synonyms: chondroitin sulfate B proteoglycan biosynthesis; chondroitin sulfate B proteoglycan biosynthetic process; dermatan sulfate proteoglycan anabolism; dermatan sulfate proteoglycan biosynthesis; dermatan sulfate proteoglycan formation; dermatan sulfate proteoglycan synthesis
Parent terms: is a proteoglycan biosynthetic process; is a dermatan sulfate proteoglycan metabolic process; is a protein O-linked glycosylation via xylose
Aspect: biological process
Evidence codes: IEA electronic annotation

Genes annotated directly: involved in, IEA (6):
B3GALT6 CHST12 CSGALNACT2 DSE DSEL UST
